Gene set: ROBO3
Species: Homo sapiens
Database: Harmonizome dataset Pathway Commons Protein-Protein Interactions
Description: roundabout, axon guidance receptor, homolog 3 (Drosophila). This gene is a member of the Roundabout (ROBO) gene family that controls neurite outgrowth, growth cone guidance, and axon fasciculation. ROBO proteins are a subfamily of the immunoglobulin transmembrane receptor superfamily. SLIT proteins 1-3, a family of secreted chemorepellants, are ligands for ROBO proteins and SLIT/ROBO interactions regulate myogenesis, leukocyte migration, kidney morphogenesis, angiogenesis, and vasculogenesis in addition to neurogenesis. This gene, ROBO3, has a putative extracellular domain with five immunoglobulin (Ig)-like loops and three fibronectin (Fn) type III motifs, a transmembrane segment, and a cytoplasmic tail with three conserved signaling motifs: CC0, CC2, and CC3 (CC for conserved cytoplasmic). Unlike other ROBO family members, ROBO3 lacks motif CC1. The ROBO3 gene regulates axonal navigation at the ventral midline of the neural tube. In mouse, loss of Robo3 results in a complete failure of commissural axons to cross the midline throughout the spinal cord and the hindbrain. Mutations ROBO3 result in horizontal gaze palsy with progressive scoliosis (HGPPS); an autosomal recessive disorder characterized by congenital absence of horizontal gaze, progressive scoliosis, and failure of the corticospinal and somatosensory axon tracts to cross the midline in the medulla. Alternative transcript variants have been described but have not been experimentally validated. [provided by RefSeq, Dec 2009] (NCBI Entrez Gene Database, 64221)
Link: http://www.ncbi.nlm.nih.gov/gene/64221
Set type: interacting protein
Association: protein-protein associations from low-throughput or high-throughput protein-protein interaction data
Measurement: association by data aggregation

Genes (37):
ABCA6 APOA1 APOC1 APOC3 C1QA C1QC CLU CNMD CP DNTT ERVK-10 FAM169A FGA FN1 HBA2 IGKC KRT1 KRT16 KRT9 MACF1 MOCOS NEDD4L NLRP1 PDE4B PTPN5
QDPR RRP1B SACK1C SAFB2 SERTAD3 SETX SMPDL3A SPEF2 TNS3 TTR TXNDC2 UBC
